internal genitalia morphogenesis
Mus musculus, Gene Ontology annotations

The process in which the anatomical structures of the internal genitalia are generated and organized. The internal genitalia are the internal sex organs such as the uterine tube, the uterus and the vagina in female mammals, and the testis, seminal vesicle, ejaculatory duct and prostate in male mammals.

Identifier: GO:0035260
Parent terms: is a genitalia morphogenesis
Aspect: biological process
Evidence codes: TAS traceable author statement

Genes annotated directly (1):
- Nkx3-1 (NK3 homeobox 1): involved in, TAS PMID:9621431
